Organism: Homo sapiens
Source: Harmonizome dataset Tabula Sapiens Gene-Cell Associations
Set type: cell type
Association: gene-cell type associations by differential expression of gene across cell types
Measurement: gene expression by RNA-seq

Genes (100):
- TNFRSF4 (TNF receptor superfamily member 4)
- GZMB (granzyme B)
- PDCD1 (programmed cell death 1)
- LEPROTL1 (leptin receptor overlapping transcript like 1)
- GZMM (granzyme M)
- RNF125 (ring finger protein 125)
- CLEC2D (C-type lectin domain family 2 member D)
- CD3D (CD3 delta subunit of T-cell receptor complex)
- IL2RG (interleukin 2 receptor subunit gamma)
- PTPN22 (protein tyrosine phosphatase non-receptor type 22)
- CD7 (CD7 molecule)
- ICOS (inducible T cell costimulator)
- RUNX3 (RUNX family transcription factor 3)
- LAG3 (lymphocyte activating 3)
- IL2RB (interleukin 2 receptor subunit beta)
- ZFYVE28 (zinc finger FYVE-type containing 28)
- IL23R (interleukin 23 receptor)
- ARL4C (ARF like GTPase 4C)
- CD2 (CD2 molecule)
- PTPN7 (protein tyrosine phosphatase non-receptor type 7)
- SH2D2A (SH2 domain containing 2A)
- CREM (cAMP responsive element modulator)
- CXCR6 (C-X-C motif chemokine receptor 6)
- SKAP1 (src kinase associated phosphoprotein 1)
- SPNS3 (SPNS lysolipid transporter 3, sphingosine-1-phosphate (putative))
- IDS (iduronate 2-sulfatase)
- IL32 (interleukin 32)
- TNFRSF18 (TNF receptor superfamily member 18)
- SPOCK2 (SPARC (osteonectin), cwcv and kazal like domains proteoglycan 2)
- CNOT6L (CCR4-NOT transcription complex subunit 6 like)
- RGL4 (ral guanine nucleotide dissociation stimulator like 4)
- TNFRSF9 (TNF receptor superfamily member 9)
- RCAN3 (regulator of calcineurin 3)
- RGCC (regulator of cell cycle)
- USP36 (ubiquitin specific peptidase 36)
- PDE3B (phosphodiesterase 3B)
- TNFSF14 (TNF superfamily member 14)
- TTC39C (tetratricopeptide repeat domain 39C)
- EML4 (EMAP like 4)
- GPR15 (G protein-coupled receptor 15)
- LDLRAD4 (low density lipoprotein receptor class A domain containing 4)
- STAT4 (signal transducer and activator of transcription 4)
- RORA (RAR related orphan receptor A)
- TRAF1 (TNF receptor associated factor 1)
- AP3M2 (adaptor related protein complex 3 subunit mu 2)
- HCST (hematopoietic cell signal transducer)
- LTB (lymphotoxin beta)
- IL21R (interleukin 21 receptor)
- RASGRP1 (RAS guanyl releasing protein 1)
- KLRB1 (killer cell lectin like receptor B1)
- LCK (LCK proto-oncogene, Src family tyrosine kinase)
- CST7 (cystatin F)
- CCL5 (C-C motif chemokine ligand 5)
- IL4I1 (interleukin 4 induced 1)
- GZMA (granzyme A)
- CD96 (CD96 molecule)
- SARAF (store-operated calcium entry associated regulatory factor)
- CD226 (CD226 molecule)
- ZNF331 (zinc finger protein 331)
- SATB1 (SATB homeobox 1)
- SCART1 (scavenger receptor family member expressed on T cells 1)
- CDC42SE2 (CDC42 small effector 2)
- MYBL1 (MYB proto-oncogene like 1)
- CPNE7 (copine 7)
- IL12RB1 (interleukin 12 receptor subunit beta 1)
- CD6 (CD6 molecule)
- TNFRSF25 (TNF receptor superfamily member 25)
- FLT3LG (fms related receptor tyrosine kinase 3 ligand)
- S1PR4 (sphingosine-1-phosphate receptor 4)
- GPR65 (G protein-coupled receptor 65)
- SRSF7 (serine and arginine rich splicing factor 7)
- P2RY10 (P2Y receptor family member 10)
- ACAP1 (ArfGAP with coiled-coil, ankyrin repeat and PH domains 1)
- RHOH (ras homolog family member H)
- PTGER2 (prostaglandin E receptor 2)
- CYTIP (cytohesin 1 interacting protein)
- SOCS1 (suppressor of cytokine signaling 1)
- OXNAD1 (oxidoreductase NAD binding domain containing 1)
- CD247 (CD247 molecule)
- YPEL5 (yippee like 5)
- PITPNC1 (phosphatidylinositol transfer protein cytoplasmic 1)
- SLAMF1 (signaling lymphocytic activation molecule family member 1)
- TIGIT (T cell immunoreceptor with Ig and ITIM domains)
- PDE4D (phosphodiesterase 4D)
- HLA-F (major histocompatibility complex, class I, F)
- LTK (leukocyte receptor tyrosine kinase)
- BTG1 (BTG anti-proliferation factor 1)
- PAGE5 (PAGE family member 5)
- CXCR4 (C-X-C motif chemokine receptor 4)
- EVL (Enah/Vasp-like)
- ANXA2R (annexin A2 receptor)
- SIRAL2 (SIR2 antiphage like 2)
- CDC14A (cell division cycle 14A)
- CRTAM (cytotoxic and regulatory T cell molecule)
- CD3E (CD3 epsilon subunit of T-cell receptor complex)
- PDCL3 (phosducin like 3)
- FYN (FYN proto-oncogene, Src family tyrosine kinase)
- CXCR3 (C-X-C motif chemokine receptor 3)
- ARHGAP15 (Rho GTPase activating protein 15)
- ARHGDIB (Rho GDP dissociation inhibitor beta)

Gene list: Bladder-t cell
t cell from bladder associated with CL_0000084 (Tabula Sapiens)
